microRNA set: branching involved in blood vessel morphogenesis
Species: Homo sapiens
Database: miEAA, miRPathDB GO Biological process mature

microRNAs (9):
- hsa-miR-296-5p
- hsa-miR-130a-3p
- hsa-miR-200a-3p
- hsa-miR-206
- hsa-miR-495-3p
- hsa-miR-199a-5p
- hsa-miR-101-3p
- hsa-miR-125a-5p
- hsa-miR-29a-3p
